# STAT6 (signal transducer and activator of transcription 6)

Organism: Homo sapiens
Source: ChEA3, GTEx co-expression library
Content: the 300 genes whose expression follows the factor's most closely across GTEx samples

Co-expressed genes (300):
OTUD6B-AS1, CTDSP1, TRADD, RPS6KL1, NKIRAS1, YWHAE, KIF1B, PPP1R3F, IKBKB, KHNYN, MAPRE3, ERI3, TNFRSF14, IRF3, ACYP2, NADSYN1, DYNLL2, MAN2B1, HDDC2, POLR2I, MAPT, SNHG33, ALDH16A1, CMC2, SMIM13,
TEP1, WASF2, NGRN, LRP10, AKTIP, ATPAF1, SNU13, GSDMD, SP1, KIF21A, CLCN4, CPNE1, RNF135, AASDHPPT, UBA7, APOO, IPO13, PHF11, FSD1L, EVI5L, SPRYD7, KIFBP, CLIC1, GET1, ISCA1,
NEURL1, TEPSIN, TRIM38, KIFAP3, EEF1A2, NUMB, TARS3, FCHSD1, RNF157, TAPBP, FAM111A, VBP1, FBXL17, OCIAD1, IRAK4, FBXW11, LINC01963, DENND5B, ANK2, LINC00882, CDIP1, CORO1B, DGCR6, IQGAP1, NDUFA5,
PSME1, CAMTA1, MCM9, SNRNP25, ANKRD46, LANCL2, ELF1, MOB1A, CPEB3, PCMT1, FAM169A, TCEAL5, USP46, TNFRSF1A, PFN2, TTC7B, FAM219A, GDAP1, DNAJC18, MAPK9, MPP2, RNF213, RBFOX1, SKP1, EML3,
PRKD2, ZCCHC17, DNM1L, PINK1, CLN3, RNASEL, RUFY1, LYRM7, ATP6V0E2, CLASP2, PTBP1, C3orf18, HMG20B, GCSH, UNC93B1, TTBK1, WDR7, THAP10, CAMK2B, SP140L, NOL4, TNKS, ABHD14A, PARP4, PFDN2,
TRIM37, BTRC, MTMR9, KIF3A, NF2, FKBP3, ADORA1, RNFT2, PODXL2, FCGRT, TEX2, ZFYVE9, STK38, RNPEP, ATF6B, HDAC7, CCDC92, NUDT3, ARHGEF1, ELF4, MVP, VMAC, ETFRF1, PGBD5, AP5Z1,
UBE2QL1, IMMP1L, EFR3B, DCTN1, KIF1A, HDAC1, TMCO4, SP100, LRP1B, IQCK, ACSL6, TECTA, BMERB1, SERP2, SLC30A9, SCAPER, TRIM23, ZCRB1, DNAL1, PFN1, PSMB8, ELOC, ALDH5A1, ZNF700, CDC42SE1,
FRS3, GPHN, REEP2, CCDC106, CACNG7, MRFAP1, TMEM161B-DT, TYK2, ATP1A2, PHYHIPL, HINT3, ADCY2, TRIOBP, BBS5, TCEAL6, HMGCLL1, LIN7B, SGSH, WSB2, TOP3B, FAM50B, TERF2IP, DPYSL4, IL17D, CASP2,
CIPC, CADM2, KIAA0408, NALCN, POLM, NOTCH1, ZNF428, GNAO1, CWC15, SCOC, LINC02693, UROS, MKKS, CD99L2, HPS1, AKAP6, FKBP15, TCIRG1, KCNQ2, APC2, SPIRE1, ATP6V0A1, ARAP1, TERF2, ADPGK,
FXR2, CEP15, MR1, LRRC4B, NYAP1, TCEA2, WASF3, ARL3, HOMER1, HDHD2, ADGRB3, LCMT1, DYNC1I1, CACNA1B, AMIGO1, OTUD7A, MORN4, STOML1, HABP4, SYT11, SLC25A33, HBS1L, ATG16L2, GPRC5B, PNMA8A,
SPATA2, BEX1, BCL7A, ICA1L, CHST10, ASPHD1, IQSEC2, HDAC11, MTMR7, APBB1, ERBB4, SCN3A, CPT1C, CORO2B, NORAD, RELA, PWAR6, CSMD1, FUNDC1, RPRD1A, PREPL, NDRG4, SHISA4, CELF4, NDRG2,
ARV1, NUDCD3, EIF4E, MAPK8IP2, SCAMP5, LRRC3B, FRMD5, PEX5, NAGA, PARD6A, NECAP2, JAKMIP3, SNAPC5, LTBR, MED12, ST3GAL3, TSN, JAKMIP2, RAVER1, NTPCR, KLC1, PIEZO1, GPRASP3, RAB40B, KIF5C
